Pdcd11 (programmed cell death 11)
Mus musculus, RegNetwork

Targets (5):
Bms1, Bop1, Dkc1, Nat10, Nop2
